severe combined immunodeficiency 124
Homo sapiens, Alliance of Genome Resources disease annotations

A severe combined immunodeficiency that is characterized by the onset of recurrent infections in infancy or early childhood and that has material basis in homozygous or compound heterozygous mutation in the NHEJ1 gene on chromosome 2q35.

Identifier: DOID:0061090
Synonyms: CERNUNNOS-XLF DEFICIENCY; IMD124; Immunodeficiency 124; NHEJ1 Syndrome; SCID, Autosomal Recessive, T Cell-Negative, B Cell-Negative, NK Cell-Positive, with Microcephaly, Growth Retardation, and Sensitivity to Ionizing Radiation; Severe Combined Immunodeficiency with Microcephaly, Growth Retardation, and Sensitivity to Ionizing Radiation
Parent terms: is a autosomal recessive disease; is a microcephaly; is a severe combined immunodeficiency; is a Growth Disorders
Evidence codes: IAGP association of genotype and phenotype

Associated genes (1):
- NHEJ1 (non-homologous end joining factor 1): implicated, IAGP
